Epilepsy, Idiopathic Generalized
Homo sapiens, Harmonizome dataset CTD Gene-Disease Associations

disease cluster belonging to disease group neurological (Genetic Association Database)

Link: http://ctdbase.org/detail.go?type=disease&acc=MESH:C562694
Set type: disease
Association: gene-disease associations by manual literature curation
Measurement: association by literature curation

Genes (11):
- EIG4 (Epilepsy, idiopathic generalized, susceptibility to 4)
- EGI (epilepsy, generalized, idiopathic)
- CACNB4 (calcium voltage-gated channel auxiliary subunit beta 4)
- CLCN2 (chloride voltage-gated channel 2)
- CASR (calcium sensing receptor)
- EIG5 (Epilepsy, idiopathic generalized, susceptibility to, 5)
- GABRD (gamma-aminobutyric acid type A receptor subunit delta)
- ME2 (malic enzyme 2)
- EIG2 (Epilepsy, idiopathic generalized, susceptibility to 2)
- EIG3 (Epilepsy, idiopathic generalized, susceptibility to 3)
- OPRM1 (opioid receptor mu 1)
